PITRM1
Homo sapiens, miEAA, miRTarBase mature

microRNAs (6):
- hsa-miR-193b-3p
- hsa-miR-93-3p
- hsa-miR-502-3p
- hsa-miR-92a-3p
- hsa-miR-1303
- hsa-miR-218-5p
